Organism: Homo sapiens
Source: Rat Genome Database disease ontology annotations
Evidence codes: EXP inferred from experiment; IAGP association of genotype and phenotype; ISS sequence or structural similarity

Genes annotated directly (1):
- HAMP (hepcidin antimicrobial peptide): EXP from CTD; IAGP from ClinVar; IAGP from OMIM; 5 more

Disease: hemochromatosis type 2B
A hemochromatosis type 2 that has material basis in homozygous mutation in the HAMP gene on chromosome 19q13.
Identifier: DOID:0111032
Synonyms: HAMP-RELATED CONDITION; HFE2B
Parent terms: is a hemochromatosis type 2
